GO term: DNA helicase activity
Species: Gallus gallus
Database: Gene Ontology annotations
Description: Unwinding of a DNA helix, driven by ATP hydrolysis.
Identifier: GO:0003678
Synonyms: ATP-dependent DNA helicase activity
Parent terms: is a helicase activity; is a ATP-dependent activity, acting on DNA
Child terms with annotated genes: four-way junction helicase activity (7); single-stranded DNA helicase activity (17); double-stranded DNA helicase activity (2); 3'-5' DNA helicase activity (18); 5'-3' DNA helicase activity (10); forked DNA-dependent helicase activity (2)
Aspect: molecular function
Evidence codes: IBA biological aspect of ancestor; IDA direct assay; IEA electronic annotation; ISS sequence or structural similarity; TAS traceable author statement

Genes annotated directly (11):
- BLM (Bloom syndrome RecQ like helicase): enables, IDA PMID:28228481; IEA; ISS
- BRIP1 (BRCA1 interacting protein C-terminal helicase 1): enables, TAS; IEA; IBA
- DHX30 (DExH-box helicase 30): enables, IBA
- DHX36 (DEAH-box helicase 36): enables, IBA; IEA
- FBXO18 (F-box protein, helicase, 18): enables, IEA; ISS
- MCM2 (minichromosome maintenance complex component 2): contributes to, IEA | enables, IEA
- MCM6 (minichromosome maintenance complex component 6): contributes to, IEA | enables, IEA
- MRE11 (MRE11 homolog, double strand break repair nuclease): contributes to, IEA
- RAD50 (RAD50 double strand break repair protein): contributes to, IEA
- SNRNP200 (small nuclear ribonucleoprotein U5 subunit 200): enables, IBA
- SUPV3L1 (Suv3 like RNA helicase): enables, IEA; ISS

Genes annotated directly: enables, IEA (17):
- CHD1L (chromodomain helicase DNA binding protein 1 like)
- DNA2 (DNA replication helicase/nuclease 2)
- ERCC3 (ERCC excision repair 3, TFIIH core complex helicase subunit)
- ERCC6L (ERCC excision repair 6 like, spindle assembly checkpoint helicase)
- HELB (DNA helicase B)
- MCM3 (minichromosome maintenance complex component 3)
- MCM4 (minichromosome maintenance complex component 4)
- MCM5 (minichromosome maintenance complex component 5)
- MCM9 (minichromosome maintenance 9 homologous recombination repair factor)
- NAV2 (neuron navigator 2)
- PIF1 (PIF1 5'-to-3' DNA helicase)
- POLQ (DNA polymerase theta)
- RECQL5 (RecQ like helicase 5)
- RUVBL1 (RuvB like AAA ATPase 1)
- WRN (Werner syndrome RecQ like helicase)
- XRCC5 (X-ray repair cross complementing 5)
- XRCC6 (X-ray repair cross complementing 6)

Genes annotated directly: enables, IEA; IBA (4):
- TWNK (twinkle mtDNA helicase)
- RTEL1 (regulator of telomere elongation helicase 1)
- DDX11 (DEAD/H-box helicase 11)
- G3BP1 (G3BP stress granule assembly factor 1)

Shown not to apply (1):
- DNA2 : enables, ISS

Further genes annotated to more specific terms (18):
ASCC3, CHTF18, CHTF8, FANCM, HELQ, HELZ2, HFM1, IGHMBP2, LOC101748706, MCM8, RECQL, RFC3, RFC4, RFC5, SETX, SMARCAL1, UPF1, WRNIP1
